# nucleotide-excision repair, DNA damage recognition

Organism: Schizosaccharomyces pombe
Source: Gene Ontology annotations
Aspect: biological process
Evidence codes: IBA biological aspect of ancestor

The identification of lesions in DNA, such as pyrimidine-dimers, intrastrand cross-links, and bulky adducts. The wide range of substrate specificity suggests the repair complex recognizes distortions in the DNA helix.

Genes annotated directly (1):
- rhp14 (DNA repair protein): involved in, IBA

Identifier: GO:0000715
Parent terms: is a chromosome organization; part of nucleotide-excision repair
